Disease: breast disease
Species: Saccharomyces cerevisiae S288C
Database: Alliance of Genome Resources disease annotations
Description: A disease of anatomical entity that is located in the breast.
Identifier: DOID:3463
Synonyms: breast diseases; endocrine breast disease; endocrine breast diseases
Parent terms: is a skin disease
Child terms with annotated genes: gynecomastia (4); Breast Neoplasms (151)
Evidence codes: IEA electronic annotation

Associated genes (20):
- SHM1 (glycine hydroxymethyltransferase SHM1): implicated via orthology, IEA based on SHMT1 (Hsa)
- MAD1 (coiled-coil domain-containing protein MAD1): implicated via orthology, IEA based on MAD1L1 (Hsa)
- RPH1 (Rph1p): implicated via orthology, IEA based on KDM4C (Hsa) | marker via orthology, IEA based on KDM4C (Hsa)
- SHM2 (glycine hydroxymethyltransferase SHM2): implicated via orthology, IEA based on SHMT1 (Hsa)
- EST2 (telomerase reverse transcriptase): marker via orthology, IEA based on TERT (Hsa) | implicated via orthology, IEA based on TERT (Hsa)
- STE6 (ATP-binding cassette a-factor transporter STE6): implicated via orthology, IEA based on ABCB1 (Hsa)
- JHD2 (histone demethylase): marker via orthology, IEA based on KDM5B (Hsa)
- PKC1 (protein kinase C): marker via orthology, IEA based on PRKCA (Hsa)
- POL30 (proliferating cell nuclear antigen): marker via orthology, IEA based on PCNA (Hsa)
- GIS1 (histone demethylase GIS1): implicated via orthology, IEA based on KDM4C (Hsa) | marker via orthology, IEA based on KDM4C (Hsa)
- RAD50 (MRX complex DNA-binding subunit): implicated via orthology, IEA based on RAD50 (Hsa)
- SOD2 (superoxide dismutase SOD2): implicated via orthology, IEA based on SOD2 (Hsa)
- CLA4 (serine/threonine protein kinase CLA4): implicated via orthology, IEA based on PAK2 (Hsa)
- RAD3 (TFIIH/NER complex ATP-dependent 5'-3' DNA helicase subunit RAD3): implicated via orthology, IEA based on ERCC2 (Hsa)
- HNT2 (bis(5'-adenosyl)-triphosphatase): implicated via orthology, IEA based on FHIT (Hsa) | marker via orthology, IEA based on FHIT (Hsa)
- FKH1 (forkhead family transcription factor FKH1): implicated via orthology, IEA based on FOXC1 (Hsa)
- SCH9 (serine/threonine protein kinase SCH9): implicated via orthology, IEA based on AKT1 (Hsa) | marker via orthology, IEA based on AKT1 (Hsa)
- SOD1 (superoxide dismutase SOD1): marker via orthology, IEA based on Sod1 (Rno)
- SKM1 (putative serine/threonine protein kinase SKM1): implicated via orthology, IEA based on PAK2 (Hsa)
- TOP2 (DNA topoisomerase 2): implicated via orthology, IEA based on TOP2A (Hsa)

Further genes annotated to more specific terms (137):
- PLC1 (phosphatidylinositol phospholipase C)
- YTA7 (chromatin segregase YTA7)
- ATG1 (serine/threonine protein kinase ATG1)
- CSE1 (importin-alpha export receptor)
- MDM35 (Mdm35p)
- NPP2 (nucleotide diphosphatase/phosphodiesterase NPP2)
- CLB6 (B-type cyclin CLB6)
- CDC55 (protein phosphatase 2A regulatory subunit CDC55)
- ESA1 (NuA4 histone acetyltransferase complex catalytic subunit ESA1)
- FMS1 (polyamine oxidase)
- GTT2 (glutathione transferase GTT2)
- RHO1 (Rho family GTPase RHO1)
- BCK1 (mitogen-activated protein kinase kinase kinase BCK1)
- CLB2 (B-type cyclin CLB2)
- STE20 (mitogen-activated protein kinase kinase kinase kinase STE20)
- CLB5 (B-type cyclin CLB5)
- STE7 (mitogen-activated protein kinase kinase STE7)
- HEM12 (uroporphyrinogen decarboxylase HEM12)
- ESP1 (separase)
- CTT1 (catalase T)
- ATP6 (F1F0 ATP synthase subunit a)
- YNK1 (nucleoside diphosphate kinase)
- MSH2 (mismatch repair ATPase MSH2)
- REB1 (DNA-binding protein REB1)
- SBA1 (Hsp90 cochaperone SBA1)
- MEC1 (protein kinase MEC1)
- ADE13 (adenylosuccinase ADE13)
- NUF2 (kinetochore-associated Ndc80 complex subunit NUF2)
- MSH6 (mismatch repair ATPase MSH6)
- RAD30 (DNA-directed DNA polymerase eta)
- CYS4 (cystathionine beta-synthase CYS4)
- ECM5 (Ecm5p)
- VPS70 (putative zinc metalloprotease)
- FUS3 (mitogen-activated serine/threonine-protein kinase FUS3)
- CKA2 (casein kinase 2 catalytic subunit CKA2)
- IFA38 (ketoreductase)
- RNR2 (ribonucleotide-diphosphate reductase subunit RNR2)
- CLB1 (B-type cyclin CLB1)
- MRL1 (Mrl1p)
- ASF1 (nucleosome assembly factor ASF1)
- TRE2 (putative zinc metalloprotease)
- PIN3 (Pin3p)
- SNF2 (SWI/SNF catalytic subunit SNF2)
- HRQ1 (ATP-dependent 3'-5' DNA helicase)
- RAD53 (serine/threonine/tyrosine protein kinase RAD53)
- RLI1 (Fe-S cluster-binding ribosome biosynthesis protein)
- PHB1 (prohibitin subunit PHB1)
- ENO2 (phosphopyruvate hydratase ENO2)
- DPP1 (bifunctional diacylglycerol diphosphate phosphatase/phosphatidate phosphatase)
- ERR1 (phosphopyruvate hydratase ERR1)
- CTA1 (catalase A)
- MIH1 (putative tyrosine protein phosphatase MIH1)
- RAD27 (multifunctional nuclease RAD27)
- SNT1 (Snt1p)
- PGA3 (cytochrome-b5 reductase)
- CTH1 (putative mRNA-binding protein CTH1)
- SWT21 (Swt21p)
- SAS3 (histone acetyltransferase)
- CLB3 (B-type cyclin CLB3)
- FOX2 (bifunctional hydroxyacyl-CoA dehydrogenase/enoyl-CoA hydratase FOX2)
- PDH1 (putative 2-methylcitrate dehydratase)
- PRP45 (mRNA splicing protein PRP45)
- CLB4 (B-type cyclin CLB4)
- KIN28 (TFIIH complex serine/threonine-protein kinase subunit KIN28)
- CTK1 (cyclin-dependent serine/threonine protein kinase CTK1)
- CKA1 (casein kinase 2 catalytic subunit CKA1)
- RPD3 (histone deacetylase RPD3)
- MGT1 (methylated-DNA--protein-cysteine methyltransferase)
- GCN5 (histone acetyltransferase GCN5)
- PEP4 (proteinase A)
- PMS1 (ATP-binding mismatch repair protein)
- TIS11 (Tis11p)
- NPP1 (nucleotide diphosphatase/phosphodiesterase NPP1)
- LSB1 (Lsb1p)
- CKS1 (cyclin-dependent protein kinase regulatory subunit CKS1)
- IZH2 (PAQR-type receptor)
- SAS2 (histone acetyltransferase)
- DPM1 (dolichyl-phosphate beta-D-mannosyltransferase)
- MSN5 (karyopherin MSN5)
- DUN1 (serine/threonine protein kinase DUN1)
- TSC11 (TORC2 complex subunit TSC11)
- RNR4 (ribonucleotide-diphosphate reductase subunit RNR4)
- SET4 (Set4p)
- ERR3 (phosphopyruvate hydratase ERR3)
- CDC28 (cyclin-dependent serine/threonine-protein kinase CDC28)
- MRE11 (MRX complex nuclease subunit)
- POL2 (DNA polymerase epsilon catalytic subunit)
- ADP1 (putative ATP-dependent permease ADP1)
- KSS1 (mitogen-activated serine/threonine-protein kinase KSS1)
- GRE3 (trifunctional aldehyde reductase/xylose reductase/glucose 1-dehydrogenase (NADP(+)))
- VPS30 (beclin 1)
- STP22 (ubiquitin-binding ESCRT-I subunit protein STP22)
- RAD10 (DNA repair protein RAD10)
- IZH1 (PAQR-type receptor)
- HOS1 (histone deacetylase)
- CIN8 (kinesin motor protein CIN8)
- NSI1 (Nsi1p)
- MET12 (methylenetetrahydrofolate reductase (NAD(P)H) MET12)
- TUB3 (alpha-tubulin TUB3)
- RAD51 (recombinase RAD51)
- OGG1 (8-oxoguanine glycosylase OGG1)
- IZH3 (Izh3p)
- ARC35 (Arc35p)
- CBR1 (cytochrome-b5 reductase)
- YJR096W (aldo-keto reductase superfamily protein)
- CTS2 (putative chitinase)
- SEC14 (phosphatidylinositol/phosphatidylcholine transfer protein SEC14)
- RAD54 (DNA-dependent ATPase RAD54)
- YPR1 (trifunctional aldehyde reductase/carbonyl reductase (NADPH)/glucose 1-dehydrogenase (NADP(+)) YPR1)
- CDC5 (polo kinase CDC5)
- GCY1 (glycerol 2-dehydrogenase (NADP(+)) GCY1)
- TEL1 (DNA-binding protein kinase TEL1)
- TEP1 (putative phosphatidylinositol-3,4,5-trisphosphate 3-phosphatase)
- NPL3 (mRNA-binding protein NPL3)
- PRE3 (proteasome core particle subunit beta 1)
- ERR2 (phosphopyruvate hydratase ERR2)
- MET13 (methylenetetrahydrofolate reductase (NAD(P)H) MET13)
- FAA1 (long-chain fatty acid-CoA ligase FAA1)
- RAD57 (putative DNA-dependent ATPase RAD57)
- HRR25 (serine/threonine protein kinase HRR25)
- PCP1 (rhomboid protease PCP1)
- IPL1 (aurora kinase)
- FAA3 (long-chain fatty acid-CoA ligase FAA3)
- FAA4 (long-chain fatty acid-CoA ligase FAA4)
- LAS1 (rRNA-processing protein LAS1)
- CYC8 (transcription regulator CYC8)
- ENO1 (phosphopyruvate hydratase ENO1)
- MLH1 (mismatch repair ATPase MLH1)
- PBS2 (mitogen-activated protein kinase kinase PBS2)
- BRE1 (E3 ubiquitin-protein ligase BRE1)
- SNF1 (AMP-activated serine/threonine-protein kinase catalytic subunit SNF1)
- CCC2 (Cu(2+)-transporting P-type ATPase CCC2)
- STH1 (RSC chromatin remodeling complex ATPase subunit STH1)
- AIM33 (cytochrome-b5 reductase)
- SET3 (histone-binding protein SET3)
- CDC15 (serine/threonine protein kinase CDC15)
- CAK1 (cyclin-dependent protein kinase-activating kinase CAK1)
